positive regulation of cellular amino acid metabolic process
Homo sapiens, Harmonizome dataset GO Biological Process Annotations

Any process that activates or increases the frequency, rate or extent of the chemical reactions and pathways involving amino acid. (Gene Ontology, GO_0045764)

Link: http://amigo.geneontology.org/amigo/term/GO:0045764
Set type: biological process
Association: gene-biological process associations from curated gene annotations
Measurement: association by literature curation

Genes (239):
ITGA5 PARK7 ARL2BP IFNA16 IL12B TXN ACE NEURL1 PHIP IL3 NOS1 ITGB1 AXIN1 NTRK2 CLCF1 NRP1 SRCIN1 FGF10 CSF2 IFNA6 ARHGEF2 IGF2 VEGFC WNK3 ADIPOQ
RAPGEF3 IFNA5 CD80 BCL2 FLT3 PLPP3 NOS1AP ATP2B4 IL20 VEGFA EPO TNF LRP8 SNCA ADRA2B PPP1R15A MIF FNIP1 PAK2 ISL1 MUC1 CCK CNTF SFRP2 HGF
MTOR CD44 SYK EHD4 IL2 RELN CRIPTO IFNA21 BCAR3 PTPN1 LRRK1 IL11 ERCC6 PAX8 CAB39 ARRB2 EFNA5 GREM1 TGFA PFN2 CREBL2 LIF GATA3 IL6 LATS1
IL1B IL15 NFE2 NTRK3 CTF1 IL5 IL18 EFNA1 TP53 FGFR3 GHR DMRTC2 COMT WNT5A RAF1 TNK2 HPX EREG DOCK7 IL12A ADORA1 IL4 ERBB4 SPRY2 PIK3CA
PLK1 WBP2 PRKAG2 RIPK2 FOXP3 RPS6KA4 LYN IFNW1 NOD2 HPN CCL5 IFNA2 ADRA2A MAPK1 PDGFB IFNA7 OSM ADRA2C RPS6KA5 GATA1 HES1 ARAF AFAP1L2 SOX4 PINK1
NTF3 ABI1 MLST8 IL24 DVL2 IFNA17 PAXIP1 CD3E CD36 IL23A IFNA14 PTK2B SMYD3 IL6ST CAV1 HES5 AGT THBS4 SEMA4D BRD7 IFNK JAK2 CD81 NR1H4 IL13
FNIP2 UNC119 KITLG RICTOR IFNA10 TEK LEP GSK3A EGF MAPK3 IGF1 TNFRSF1A KIT IFNA8 TENM1 BMP7 ICAM1 IFNE RUVBL2 HTR2A NAP1L2 HAX1 IL31RA MAD2L2 TBK1
GAS6 PRKD2 CAPRIN2 CRLF1 AKAP9 BAG4 ARRB1 CAMK1 BRAF BDNF STK11 LACRT UCN ANGPT1 BRCA1 IL21 IFNA4 INS TREM2 FGF7 GPRC5B IFNB1 PAK1 TERF2IP IL6R
PRKD1 CSPG4 CSF1R CSF3 WNT3A PDCD10 ABL1 SNAI2 GCG CDC42 LCK ITGB3 VTN ANGPT4 FCER1A GH1 IL23R PPARGC1A ADAM17 EPGN CD74 CD24 CEMIP CD40 CD4
DOK7 OPRD1 TNFRSF14 GHRL AKT1 FBXW7 TGFB1 ARID5A IFNG CHI3L1 IFNL1 GSK3B AVP ERBB3
